guanylate cyclase complex, soluble
Bos taurus, Gene Ontology annotations

Complex that possesses guanylate cyclase activity and is not bound to a membrane.

Identifier: GO:0008074
Parent terms: is a catalytic complex; part of cytosol
Aspect: cellular component
Evidence codes: IBA biological aspect of ancestor; IDA direct assay; IEA electronic annotation

Genes annotated directly (3):
- GUCY1A1 (guanylate cyclase 1 soluble subunit alpha 1): part of, IBA
- GUCY1A2 (guanylate cyclase 1 soluble subunit alpha 2): part of, IBA
- GUCY1B1 (guanylate cyclase 1 soluble subunit beta 1): part of, IDA PMID:7908439; IEA; IBA
